# Chromosome 4

Organism: Homo sapiens
Source: miEAA, miRBase Chromosomes mature

microRNAs (80):
hsa-miR-12113 hsa-miR-12115 hsa-miR-1243 hsa-miR-1255a hsa-miR-1255b-5p hsa-miR-1269a hsa-miR-1305 hsa-miR-2054 hsa-miR-218-1-3p hsa-miR-218-5p hsa-miR-297 hsa-miR-302a-3p hsa-miR-302a-5p hsa-miR-302b-3p hsa-miR-302b-5p hsa-miR-302c-3p hsa-miR-302c-5p hsa-miR-302d-3p hsa-miR-302d-5p hsa-miR-3138 hsa-miR-3139 hsa-miR-3140-3p hsa-miR-3140-5p hsa-miR-367-3p hsa-miR-367-5p
hsa-miR-3684 hsa-miR-3688-3p hsa-miR-3688-5p hsa-miR-378d hsa-miR-3945 hsa-miR-4274 hsa-miR-4275 hsa-miR-4276 hsa-miR-4449 hsa-miR-4450 hsa-miR-4451 hsa-miR-4452 hsa-miR-4453 hsa-miR-4454 hsa-miR-4455 hsa-miR-4798-3p hsa-miR-4798-5p hsa-miR-4799-3p hsa-miR-4799-5p hsa-miR-4800-3p hsa-miR-4800-5p hsa-miR-4801 hsa-miR-4802-3p hsa-miR-4802-5p hsa-miR-5091
hsa-miR-548ag hsa-miR-548ah-3p hsa-miR-548ah-5p hsa-miR-548g-3p hsa-miR-548g-5p hsa-miR-548i hsa-miR-548t-3p hsa-miR-548t-5p hsa-miR-5591-3p hsa-miR-5591-5p hsa-miR-5705 hsa-miR-571 hsa-miR-572 hsa-miR-573 hsa-miR-574-3p hsa-miR-574-5p hsa-miR-575 hsa-miR-576-3p hsa-miR-576-5p hsa-miR-577 hsa-miR-578 hsa-miR-6082 hsa-miR-7849-3p hsa-miR-7978 hsa-miR-8053
hsa-miR-8066 hsa-miR-8082 hsa-miR-943 hsa-miR-95-3p hsa-miR-95-5p
